Organism: Rattus norvegicus
Source: Gene Ontology annotations
Aspect: molecular function
Evidence codes: IEA electronic annotation; IPI physical interaction; ISO sequence orthology; ISS sequence or structural similarity

Genes annotated directly (7):
- Ptpn6 (protein tyrosine phosphatase, non-receptor type 6): enables, ISO
- Socs2 (suppressor of cytokine signaling 2): enables, ISS; ISO
- Plcg2 (phospholipase C, gamma 2): enables, ISO
- Ank3 (ankyrin 3): enables, IPI with UniProtKB:B3KU38 PMID:25950943; IPI with UniProtKB:P0DPB3 PMID:25950943
- Nbn (nibrin): enables, ISS; ISO
- Ywhag (tyrosine 3-monooxygenase/tryptophan 5-monooxygenase activation protein, gamma): enables, ISS; IEA; ISO
- Vav1 (vav guanine nucleotide exchange factor 1): enables, ISO

Genes annotated directly: enables, IEA; ISO (5):
- Ank2 (ankyrin 2)
- Lyn (LYN proto-oncogene, Src family tyrosine kinase)
- Peli2 (pellino E3 ubiquitin protein ligase family member 2)
- Socs7 (suppressor of cytokine signaling 7)
- Topbp1 (DNA topoisomerase II binding protein 1)

GO term: phosphorylation-dependent protein binding
Binding to a protein upon phosphorylation of the target protein.
Identifier: GO:0140031
Parent terms: is a modification-dependent protein binding
